Organism: Mus musculus
Source: MSigDB 2026.2.Mm, Mammalian Phenotype Ontology

Members (12):
- Tcof1 (treacle ribosome biogenesis factor 1)
- Crkl (Crk like proto-oncogene, adaptor protein)
- Crebbp (CREB binding protein)
- Hyal2 (hyaluronoglucosaminidase 2)
- Zic3 (zinc finger protein of the cerebellum 3)
- Gata3 (GATA binding protein 3)
- Fuz (fuzzy planar cell polarity protein)
- Memo1 (mediator of cell motility 1)
- Col2a1 (collagen, type II, alpha 1)
- Fgf18 (fibroblast growth factor 18)
- Ift140 (intraflagellar transport 140)
- Sox11 (SRY (sex determining region Y)-box 11)

Gene set: MP_MAXILLA_HYPOPLASIA
decrease in the number of normal cells in normal arrangement in the maxilla, typically resulting in decreased size
Exact source: MP:0000457
